Organism: Homo sapiens
Source: Gene Ontology annotations
Aspect: cellular component
Evidence codes: IEA electronic annotation

Genes annotated directly (3):
- CLTA (clathrin light chain A): is active in, IEA
- CLTB (clathrin light chain B): is active in, IEA
- CLTC (clathrin heavy chain): is active in, IEA

Further genes annotated to more specific terms (5):
AP2B1 AP2M1 DNAJC6 PICALM SNAP91

GO term: presynaptic endocytic zone membrane
The region of the presynaptic membrane that is part of the presynaptic endocytic zone - where synaptic vesicles are endocytosed and recycled following release.
Identifier: GO:0098835
Parent terms: is a synaptic membrane; part of presynaptic membrane; part of presynaptic endocytic zone
Child terms with annotated genes: extrinsic component of presynaptic endocytic zone membrane (5)
